PMC9685809-DataSheet 2.pdf-1-TP53 TP53
Homo sapiens, Enrichr library Rummagene transcription factors

Study: PMC9685809
Set type: gene sets mined from supplementary tables of open-access papers
Resource: https://rummagene.com/

Genes (38):
AMER1, APC, ATM, B2M, BRAF, BRCA2, CDH1, CDK6, CDKN2A, CDKN2B, CHD4, CYLD, EP300, ERBB4, FANCD2, FGFR2, JARID2, KEAP1, KMT2A, KRAS, LZTR1, MAP2K4, NSD1, PIK3R1, PRKCI,
PTEN, RECQL4, RNF43, RPTOR, SLC3A2, SMAD4, SMARCA4, SMARCB1, SRC, TGFBR2, TMPRSS2, TP53, TTF1
